Organism: Homo sapiens
Source: DSigDB
Evidence: Therapeutic Target Database

Inhibitor (5):
- AR (androgen receptor)
- NR1H3 (nuclear receptor subfamily 1 group H member 3)
- NR3C1 (nuclear receptor subfamily 3 group C member 1)
- NR1I2 (nuclear receptor subfamily 1 group I member 2)
- NR1H2 (nuclear receptor subfamily 1 group H member 2)

Compound: WAY-252623
